Pathway: Felbamate Metabolism Pathway
Species: Mus musculus
Database: SMPDB, Enrichment Map gene sets
Identifier: SMP0000633
Note: members projected from human orthologs

Genes (3):
Cyp3a16, Aldh3a1, Cyp2e1
